Organism: Saccharomyces cerevisiae
Source: YeastEnrichr library GO Biological Process 2018
Set type: genes annotated to a Gene Ontology biological process

Genes (17):
- BIM1 (microtubule-binding protein BIM1)
- DYN1 (dynein heavy chain)
- DYN2 (dynein light chain)
- DYN3 (dynein light intermediate chain)
- GEM1 (ERMES complex Ca(2+)-binding regulatory GTPase GEM1)
- KAR9 (Kar9p)
- KIP2 (Kip2p)
- KIP3 (tubulin-dependent ATPase KIP3)
- NDL1 (Ndl1p)
- NUM1 (Num1p)
- PAC1 (Pac1p)
- PAC11 (dynein intermediate chain)
- SEC21 (coatomer subunit gamma)
- SPC72 (gamma-tubulin complex subunit SPC72)
- TUB1 (alpha-tubulin TUB1)
- TUB2 (beta-tubulin)
- TUB3 (alpha-tubulin TUB3)

Gene set: organelle transport along microtubule (GO:0072384)
